Organism: Homo sapiens
Source: DisGeNET, all sources
Class: Finding

Score 0.1 to 0.3 (29):
CHRM3, COL2A1, SLC26A2, EVC, FGFR3, FLNB, GLI1, HOXD13, LETM1, NSD2, NELFA, WNT3, WT1, TRIP11, IFT140, IFT172, GPKOW, DYNC2LI1, DYNC2I1, IFT80, WDR19, TRPV4, PORCN, DYNC2H1, TTC21B,
DYNC2I2, EVC2, CEP120, RSPO2

Disease: Aplasia/Hypoplasia of the lungs
UMLS: C4024996
